Gene set: PMC5642107-NIHMS907763-supplement-7.xlsx-Sheet1-Genes Up-Regulated In Cluster 6
Species: Homo sapiens
Database: Enrichr library Rummagene signatures
Study: PMC5642107
Set type: gene sets mined from supplementary tables of open-access papers
Resource: https://rummagene.com/

Labelled up (539):
ACACA ACER3 ACOD1 ACTR3 ACTR3B ADAR AKR1A1 ALDOA ANKH ANXA2 ANXA2P2 ANXA5 APBB2 APLP2 APOBEC3B APOBEC3D APOBEC3F APOBEC3G APOBEC3H APOC2 APOE ARL5C ARPC1B ASS1 ATF3
ATP13A2 ATP1A3 ATP5F1C ATP5MC2 ATP5MJ ATP6V1A ATP6V1B2 ATP6V1C1 ATXN10 AXL B2M BAIAP2L2 BCAR3 BCL2A1 BCL2L1 BHLHE40 BTF3 C1QA C1QC C2 C3 C3AR1 C4A C4B C4B_2
CACNA1S CADM1 CAPG CCDC86 CCL18 CCL2 CCL3 CCL3L1 CCL3L3 CCL4 CCL4L1 CCL4L2 CCL5 CCRL2 CD180 CD200R1 CD200R1L CD22 CD244 CD274 CD300LF CD34 CD40 CD44 CD48
CD5 CD63 CD68 CD69 CD72 CD74 CD83 CD84 CD9 CDKN1A CERS6 CFB CH25H CHST2 CIITA CLCN7 CLEC7A CLIC4 CLTA CMPK2 CNDP2 COA5 COL9A3 COPS9 COX4I1
COX6A2 COX7A2L COX8A CPD CRIP1 CS CSF1 CSF3R CSPG4 CST7 CSTB CTSA CTSB CTSC CTSE CTSH CTSL CTSV CTSZ CXCL10 CXCL16 CYBB CYP4F3 DAXX DDHD1
DDX60 DGAT2 DGKZ DHX58 DPP7 DRAM1 DTX3L EEF1A1 EEF1A1P5 EEF1B2 EEF1D EEF1G EEF2 EHD1 EIF3A EIF3E EIF3F EIF3H EIF3K EIF4B EPSTI1 ERGIC3 FABP3 FABP5 FABP5P3
FAM20C FAU FCER1G FCGR1A FCGR1BP FCGR2A FCGR2B FCGR2C FCGR3A FCGR3B FGD6 FGL2 FGR FLT1 FN1 FTH1 FTL FXYD5 FXYD6 FXYD6P3 GAA GABARAP GADD45B GAPDH GAS2L3
GAS7 GBP1 GBP2 GBP3 GCNT2 GDE1 GFAP GHITM GLB1 GLTP GM2A GNAS GNG12 GNG5 GNG5B GNPTAB GNS GOT1 GPI GPNMB GPR65 GPR84 GPX3 GRINA GRN
GSAP GUSB HCAR2 HCAR3 HEBP1 HELZ2 HERC6 HEXA HGF HIF1A HLA-DMA HLA-DQA1 HLA-DQA2 HLA-DQB1 HLA-DQB2 HLA-DRB1 HLA-DRB3 HLA-DRB4 HLA-DRB5 HPSE HSP90AB1 HSP90AB3P HSPA8 HSPE1 HVCN1
ICAM1 ID2 IER2 IFI30 IFI35 IFI44 IFI44L IFIH1 IFIT1 IFIT1B IFIT2 IFIT3 IFITM2 IFITM3 IFNAR2 IGBP1 IGBP1C IGF1 IL12B IL18BP IL1B IL1RN IL2RG INF2 IRF7
ISG15 ISG20 ITGAX ITGB2 KIAA1217 KLHL6 KLRB1 LAG3 LAMP1 LAMP2 LAP3 LARS2 LAT2 LDHA LDLR LGALS3 LGALS3BP LGALS9 LGALS9B LGALS9C LIPA LOX LPL LRPAP1 LRRC8A
LY6E LY86 LY9 LYST LYZ MAN2B1 MAN2B2 MCUB MFSD1 MFSD12 MIF MNDA MOV10 MPEG1 MS4A7 MTHFR MYO1E MYO5A MYO9B NACA NAGLU NAMPT NAPA NCEH1 NCF2
NCSTN NDUFA1 NECTIN4 NELFCD NFE2L2 NFKB2 NFKBIA NFKBIZ NLRC5 NME1-NME2 NME2 NME2P1 NPC2 NPM1 NRP1 OAS1 OAS2 OAS3 OASL OGFR OPTN OS9 OXCT1 P2RX4 PABPC1
PABPC3 PARP10 PARP12 PARP14 PARP9 PBXIP1 PDCD1 PEA15 PEBP1 PFDN5 PFKFB3 PFKL PGAM1 PGAM4 PGK1 PHF11 PIK3AP1 PKM PLAC8 PLAUR PLBD2 PLD3 PLEK PLEKHA1 PLEKHM2
PLEKHO2 PLK3 PML PNPLA7 PRDX1 PRR5L PSAP PSAT1 PSMB8 PSMB9 PSME1 PTCHD1 PTGER4 PTPRC PYHIN1 RAB7B RACK1 RAI14 RAP2B RASGEF1B RASSF4 RENBP RIGI RPL10A RPL12
RPL13 RPL13A RPL14 RPL15 RPL17 RPL18 RPL18A RPL19 RPL21 RPL22 RPL23 RPL24 RPL27 RPL27A RPL28 RPL3 RPL31 RPL35A RPL37 RPL37A RPL37AP8 RPL38 RPL39 RPL4 RPL5
RPL6 RPL7 RPL7A RPL8 RPL9 RPLP0 RPLP0P6 RPLP2 RPS10 RPS11 RPS12 RPS13 RPS14 RPS15 RPS15A RPS16 RPS17 RPS18 RPS19 RPS2 RPS20 RPS21 RPS23 RPS24 RPS25
RPS26 RPS26P11 RPS27A RPS28 RPS29 RPS3 RPS4X RPS5 RPS6 RPS7 RPS8 RPS9 RPSA RPSA2 RSAD2 RTCB RTP4 SAMD9L SAMHD1 SASS6 SAT1 SCIMP SCPEP1 SDC3 SDCBP
SDF4 SERP1 SERPINE2 SH3BGRL3 SH3PXD2B SHISA5 SIGLEC1 SIGLEC24P SIGLECL1 SLAMF8 SLAMF9 SLC11A1 SLC25A3 SLC25A5 SLC2A6 SLC6A6 SLFN11 SLFN13 SLFN5 SOAT1 SOCS3 SOWAHC SP110 SPINT1 SPP1
SPRY2 SQSTM1 SSR4 ST14 STAT1 STAT2 SULF2 TAP1 TBC1D8 TCP1 TCTN1 TEKTIP1 TENT5C TESK1 TGFBR2 TGIF1 TIMP2 TKT TLR1 TLR2 TMED3 TMEM106A TMEM160 TMEM184B TMEM51
TMEM87A TNFSF8 TNS1 TNS3 TOMM6 TOR3A TPD52 TPI1 TPT1 TPT1P8 TREM2 TREML2 TREX1 TRIM14 TRIM25 TRIM34 TSPAN17 TSPO TST TTYH2 TUBB6 TYROBP UAP1L1 UBA7 UBE2L6
UCP2 USP18 USP41P VCAM1 VKORC1 VMP1 XAF1 XYLT1 ZBP1 ZC3HAV1 ZFYVE26 ZMYND15 ZNFX1 ZUP1
